GO term: endothelial cell chemotaxis
Species: Rattus norvegicus
Database: Gene Ontology annotations
Description: The directed movement of an endothelial cell guided by a specific chemical concentration gradient. Movement may be towards a higher concentration (positive chemotaxis) or towards a lower concentration (negative chemotaxis).
Identifier: GO:0035767
Parent terms: is a endothelial cell migration; is a cell chemotaxis
Child terms with annotated genes: endothelial cell chemotaxis to fibroblast growth factor (1)
Aspect: biological process
Evidence codes: ISO sequence orthology; ISS sequence or structural similarity

Genes annotated directly (3):
- Plekhg5 (pleckstrin homology and RhoGEF domain containing G5): involved in, ISS; ISO
- Ccn3 (cellular communication network factor 3): involved in, ISS; ISO
- Rab13 (RAB13, member RAS oncogene family): involved in, ISS; ISO

Genes annotated directly: involved in, ISO (7):
Hmgb1, Egr3, Nrp1, Vegfa, Coro1b, Gab1, Nr4a1

Further genes annotated to more specific terms (1):
Cxcl13
